# increased hepatocyte karyomegaly

Organism: Mus musculus
Source: Mouse Genome Informatics, Mammalian Phenotype annotations of single-gene genotypes

an increase in the number or proportion of liver cells with enlarged nuclei

Genes whose perturbation gives this phenotype (5):
- Ercc4 (excision repair cross-complementing rodent repair deficiency, complementation group 4): Ercc4<tm1Fwa>/Ercc4<tm1Fwa> PMID:14729965
- Ada (adenosine deaminase): Ada<tm1Mw>/Ada<tm1Mw> PMID:7731963
- Dguok (deoxyguanosine kinase): Dguok<tm1.1Anka>/Dguok<tm1.1Anka> PMID:31127938
- Fan1 (FANCD2/FANCI-associated nuclease 1): Fan1<tm1d(KOMP)Wtsi>/Fan1<tm1d(KOMP)Wtsi> PMID:26980189
- Grn (granulin): Grn<tm1.1Geno>/Grn<tm1.1Geno> PMID:22733568

Identifier: MP:0020427
Parent terms: is a abnormal hepatocyte morphology; is a abnormal cell nucleus size
